Organism: Rattus norvegicus
Source: NCI-Nature Pathway Interaction Database, Enrichment Map gene sets
Note: members projected from human orthologs

Genes (24):
Itga2, Itga1, Map2k4, Mapk14, Creb1, Col1a2, Itga4, Sos1, Shc1, Vegfd, Itgb1, Mapk11, Pik3r1, Rps6ka1, Col1a1, Grb2, Flt4, Mapk3, Mapk1, Akt1, Itga5, Vegfc, Crk, Fn1

Pathway: VEGFR3 signaling in lymphatic endothelium
